Organism: Homo sapiens
Source: Harmonizome dataset HuGE Navigator Gene-Phenotype Associations
Set type: phenotype
Association: gene-phenotype associations by automated GWAS curation
Measurement: genetic association by text-mining

Genes (35):
ADRA1A, ADRB2, ADRB3, APOE, AR, BDNF, C11orf40, CNBP, CNR1, COMT, DRD3, FMR1, GABRB3, GBP1, GCH1, GRIA4, HTR2A, HTR3A, HTR3B, IL4, MAOA, MEFV, MYT1L, NOS3, NRXN3,
OPRM1, RGS4, SCN9A, SERPINA1, SERPINE1, SLC6A3, SLC6A4, TAAR1, TACR1, ZNF77

Gene set: Fibromyalgia
